Organism: Homo sapiens
Source: Enrichr library Rummagene signatures
Set type: gene sets mined from supplementary tables of open-access papers
Resource: https://rummagene.com/

Labelled down (230):
AACS, ACAT2, ACOX2, AK4, AK4P3, AKAP12, AMMECR1, ANKRD6, AP1S1, APBB1, AQP3, ARHGAP1, ARL2BP, ARL4C, ARVCF, ATP6AP2, ATP6V1C1, AXIN2, B4GAT1, BAG1, BCL2L12, BICD2, BLMH, BOLA2, BOLA2B,
BRICD5, CA9, CADM4, CAPN5, CCDC69, CCNE2, CCNF, CCNG2, CD59, CDC6, CEMIP2, CEP43, CHMP1A, CHST12, CLDND1, COL1A1, CORO6, CPEB4, CPLX2, CRLF2, CTDSPL, CYP26B1, DAZ1, DAZ2, DAZ3,
DAZ4, DAZL, DEPDC1, DHCR24, DIO2, DIRAS1, DKK1, DNAJB1, DNER, DOK4, DSEL, DSTYK, DTD2, DYNLT3, E2F8, ECEL1, EFNA1, EFR3A, ELF3, ELOVL5, ENO2, EPHB2, ERBB3, ERO1A, ERO1B,
ETNK2, FAM117B, FBLN5, FBXO2, FBXO21, FEN1, FGFBP1, FGFR3, FGFR4, FNIP2, FOXF2, FZD1, FZD5, GAS1, GNAO1, GOLPH3, GPC4, GPR153, GPRC5B, GPRIN1, GTF2A1, GYS1, HILPDA, HMGCS1, HOXA13,
HSD17B7, HSPA2, HTR1B, IFRD2, IGSF3, IL1B, IL7R, INSIG1, ITPKA, JAZF1, KATNAL1, KCTD2, KCTD9, KLHL15, KLHL42, LATS2, LGMN, LGR4, LHFPL2, LHX4, MAP3K9, MBOAT2, MCAM, MMP1, MOB3B,
MSMO1, MUC1, MVD, MYBL1, N4BP2, NAA16, NCS1, NDRG2, NEK7, NEU1, NID1, NOMO1, NOMO2, NOMO3, NPTX1, NPTX2, NR4A3, NRGN, NRN1, NSDHL, NTN1, NUDT16L1, PARD6B, PARD6G, PAX7,
PELI3, PLA2G15, PRKACA, PRKAR1A, PRRG4, PRUNE2, PTGS2, PTK7, RAB15, RAB38, RARG, RASSF2, RASSF4, RASSF7, RBM47, RDH11, REEP1, RGS4, RNF34, RNF38, RORA, RPRD1B, RRAGA, RUBCN, S100A3,
S1PR5, SALL1, SASS6, SDF2L1, SEMA6B, SHQ1, SIX2, SLC25A29, SLC25A30, SLC25A40, SLC26A6, SLC30A3, SLC31A2, SLC35G2, SLC9A6, SMC1A, SNCA, SOX9, SPART, SPCS3, SPTB, SQLE, SRRM3, STAT5A, SYT17,
SYTL4, TACC1, TASP1, TCF7L1, TENT5A, TLR4, TMED10, TMEM154, TNC, TNFRSF19, TNIK, TP53I11, TP53INP2, TRIAP1, TRIM23, TRIM24, TTYH3, TUBA1C, TUBB2B, TXNRD1, UAP1L1, UBXN2B, ULBP1, ULBP2, ULBP3,
UST, VOPP1, WDR6, ZC3HAV1L, ZDHHC12

Gene list: PMC6517443-41598 2019 43758 MOESM4 ESM.xls-Down-regulated-Down-regulated Protein-Coding Genes On Knockdown Of HKlincR1
Study: PMC6517443
